histone H4K16 deacetylase activity, NAD-dependent
Bos taurus, Gene Ontology annotations

Catalysis of the reaction: histone H4 N6-acetyl-L-lysine (position 16) + NAD+ + H2O = histone H4 L-lysine (position 16) + 2''-O-acetyl-ADP-D-ribose + nicotinamide. This reaction transfers an acetyl group attached to a lysine residue in H4K16 to NAD, producing nicotinamide.

Identifier: GO:0046970
Synonyms: NAD-dependent histone deacetylase activity (H4-K16 specific); NAD-dependent histone H4-K16 deacetylase activity; NAD-dependent histone H4K16 deacetylase activity
Parent terms: is a histone deacetylase activity, NAD-dependent; is a histone H4K deacetylase activity
Aspect: molecular function
Evidence codes: IBA biological aspect of ancestor; IEA electronic annotation

Genes annotated directly (2):
- SIRT1 (sirtuin 1): enables, IBA; IEA
- SIRT2 (sirtuin 2): enables, IEA
